Organism: Mus musculus
Source: Rat Genome Database disease ontology annotations
Further genes annotated only to more specific terms: 315
Evidence codes: IMP mutant phenotype; ISO sequence orthology

Genes annotated directly (23):
- Sqstm1 (sequestosome 1): ISO from ClinVar PMID:25741868
- Pla2g6 (phospholipase A2, group VI): ISO from ClinVar PMID:18414213
- Des (desmin): ISO from ClinVar PMID:25741868
- Mpz (myelin protein zero): ISO from ClinVar PMID:25741868
- Ank2 (ankyrin 2, brain): ISO from ClinVar PMID:25741868
- Ighmbp2 (immunoglobulin mu DNA binding protein 2): ISO from ClinVar PMID:23566544
- Acan (aggrecan): IMP PMID:9192671
- Jag1 (jagged 1): ISO from ClinVar PMID:25741868
- mt-Nd1 (NADH dehydrogenase 1, mitochondrial): ISO from ClinVar PMID:23246842
- Ercc4 (excision repair cross-complementing rodent repair deficiency, complementation group 4): ISO from ClinVar PMID:20221251
- Sil1 (SIL1 nucleotide exchange factor): ISO from CTD; ISO from OMIM
- Sacs (sacsin): ISO from ClinVar PMID:20488193
- Sh3tc2 (SH3 domain and tetratricopeptide repeats 2): ISO from ClinVar PMID:25741868
- Kif1a (kinesin family member 1A): ISO from ClinVar PMID:25741868
- Dok7 (docking protein 7): ISO from ClinVar PMID:16917026
- Dnm2 (dynamin 2): ISO from ClinVar PMID:17636067
- Hnrnpdl (heterogeneous nuclear ribonucleoprotein D-like): ISO from ClinVar PMID:25741868
- Fga (fibrinogen alpha chain): ISO from ClinVar PMID:25741868
- Med13 (mediator complex subunit 13): ISO from ClinVar
- Nudt2 (nudix hydrolase 2): ISO from ClinVar PMID:25741868
- Dna2 (DNA replication helicase/nuclease 2): ISO from ClinVar PMID:25741868
- Setx (senataxin): ISO from ClinVar PMID:25741868
- Gls (glutaminase): ISO from ClinVar PMID:25741868

Disease: primary cerebellar degeneration
A heterogenous group of degenerative syndromes marked by progressive cerebellar dysfunction either in isolation or combined with other neurologic manifestations. Sporadic and inherited subtypes occur. Inheritance patterns include autosomal dominant, autosomal recessive, and X-linked.
Identifier: DOID:9277
Synonyms: corticostriatal spinal degeneration; corticostriatal-spinal degenerations; Early Onset Cerebellar Ataxia; Familial Spinocerebellar Degeneration; familial spinocerebellar degenerations; Hereditary Spinocerebellar Degeneration
Parent terms: is a neurodegenerative disease; is a cerebellar disease; is a spinal cord disease; is a Nervous System Heredodegenerative Disorders
Child terms with annotated genes: infantile cerebellar-retinal degeneration (2); neurodevelopmental disorder with cerebellar atrophy and motor dysfunction (1); cerebellar atrophy, developmental delay, and seizures (1); cerebellar atrophy with seizures and variable developmental delay (2); autosomal recessive spinocerebellar ataxia 2 (1); autosomal recessive spinocerebellar ataxia 19 (1); Galloway-Mowat syndrome (12); cerebellar atrophy, visual impairment, and psychomotor retardation (1); Friedreich ataxia (3); olivopontocerebellar atrophy (20); Spinocerebellar Ataxias (298); Neurodevelopmental Disorder with Microcephaly, Cerebral Atrophy, and Visual Impairment (1); NEURODEVELOPMENTAL DISORDER WITH CEREBELLAR ATROPHY AND WITH OR WITHOUT SEIZURES (3)
